GO term: voltage-gated sodium channel activity involved in cardiac muscle cell action potential
Species: Xenopus tropicalis
Database: Gene Ontology annotations
Description: Enables the transmembrane transfer of a sodium ion by a voltage-gated channel through the plasma membrane of a cardiac muscle cell contributing to the depolarization phase of an action potential. A voltage-gated channel is a channel whose open state is dependent on the voltage across the membrane in which it is embedded.
Identifier: GO:0086006
Parent terms: is a voltage-gated sodium channel activity
Aspect: molecular function
Evidence codes: IEA electronic annotation

Genes annotated directly (1):
- scn5a (sodium channel, voltage gated, type V alpha subunit): enables, IEA
